# magnesium ion transmembrane transporter activity

Organism: Canis lupus familiaris
Source: Gene Ontology annotations
Aspect: molecular function
Evidence codes: IBA biological aspect of ancestor; IEA electronic annotation; ISS sequence or structural similarity

Enables the transfer of magnesium (Mg) ions from one side of a membrane to the other.

Genes annotated directly (2):
- MRS2 (magnesium transporter MRS2): enables, IBA; IEA
- SLC11A1 (solute carrier family 11 member 1): enables, IEA; ISS

Genes annotated directly: enables, IEA (14):
NIPAL3 NIPA2 TRPM7 CNNM2 ZDHHC13 TRPM6 NIPA1 NIPAL1 SLC41A1 CNNM4 NIPAL2 TUSC3 MAGT1 NIPAL4

Identifier: GO:0015095
Parent terms: is a metal ion transmembrane transporter activity
Child terms with annotated genes: magnesium:sodium antiporter activity (1)
